# E2F3 (E2F transcription factor 3)

Organism: Homo sapiens
Source: ChEA3 tissue library, cervix
Content: genes co-expressed with the factor in samples of this tissue

Co-expressed genes (300):
FBF1 SRSF2 EZH2 PPT2 AC093838.4 ABHD3 TRMU SLC7A6 DHX34 NOP2 IFRD2 DDX39B ULK3 NUP85 ESRP2 MCIDAS KAT2A MSTO1 CPSF6 FANCA TAFAZZIN EWSR1 GTPBP3 CELF1 TCERG1
ACAD9 CH17-258A22.4 HSF4 MRPS25 GNL3 PPIP5K1 MZF1 CYP2D7 CAD SUPT7L PDE8A SLC29A2 BOP1 ZNF692 IREB2 CDK10 B9D1 CDC25A MAN2C1 ACADVL FNBP4 ADAT2 NADK ILF3 WASH3P
DHX30 RNF207 USP21 SFMBT1 DCAF1 HGH1 RP4-583P15.15 CLUH ERCC3 NUP160 SETD5 SFXN4 KIF21A FANCI SCML2 ASXL1 LRP8 FBXO46 AC024937.6 ZFC3H1 MAT2A GLB1L2 DCAF8 TAF1C MTMR9LP
GPHRB SRSF1 DAZAP1 MSTO2P THOP1 ATRIP NKRF CNNM3 CCAR1 RBM26 NR2C1 NR2C2 RCOR3 TJAP1 TSEN54 MRI1 MYBBP1A XPO5 MTG1 YY2 PFKFB2 ZFYVE27 PKN3 NPDC1 SMPD4
GOLGA8B RP5-862P8.2 PAN2 SEMA3B MATCAP2 GTF2H4 SCRN2 NPEPL1 SHTN1 UHRF1 SLC26A6 ZC3HAV1L CDCA7 RHBDD3 GIGYF1 GREB1L CCNL2 LARP4 PRPF38B GOLGA8A ZDHHC23 CEP85 FBXO9 PRDM15 WDR6
SELENOI ZIC5 SARS2 DPH7 ATP13A1 SNORC DENND4B COL4A5 UBP1 CPSF7 SETD6 PTCD3 PLEKHG4 DDX12P CENPO TNPO2 CTPS1 CNTF SGSH PILRB DXO CCDC66 RP11-22B23.1 SLC19A2 AGER
WDR35 LIME1 CREBZF NDOR1 HNRNPH1 GDA ACTR3B TRAF4 IP6K2 SMC4 FBXW9 ACTL8 WDR59 CSPP1 P3H4 FBXL6 RAD54L PCED1A GCDH CYP2D8P TRMT1 GTPBP2 KIF23 KIF18B PIF1
SKIC2 SUZ12 CNTROB PRR22 NBPF8 CCNE1 RGL3 LGR4 GPAA1 TELO2 TICRR TRIM65 HMGXB3 TROAP FHIP1B LRP5L SPPL2B ZNF696 ADCY3 SNAPC4 ENTR1 MSH5 AHCTF1 WDR43 VARS2
NPHP4 SLC20A1 USP42 SFPQ MPP3 PRMT3 SLC5A6 TBC1D3L ZNF276 RHOT2 INPPL1 ABCA7 NKTR DELE1 DHRS11 KLHDC4 LRPPRC HCN3 SLC25A36 DDTL BRSK2 RAF1 MRRF ESPL1 CAPN10
AL590762.11 MTCL1 TIMELESS RAB17 ABCC2 PRMT7 XPO1 TTC41P METAP1D FASTK TYSND1 DRC4 MLLT6 GABRE MOV10 CHTF18 FUBP1 TOP3B TRMT2A WASH6P KRI1 ZNF195 CIAO1 HDHD5 SS18L1
WDR90 SUGP2 SLC16A3 CHRND ADAMTS13 CFAP119 DNAJC2 SLF1 CDAN1 APBB3 PARP3 OTUD3 PTBP2 PPRC1 TRIM66 WASH7P MRM1 PAQR6 NFATC2IP DDX20 TIMM44 DPP7 WDR4 CT45A5 SLC2A8
USP19 DGAT1 DECR2 TENT4A ZDHHC8 ENGASE PAXX IPO9 CH17-431G21.1 DPH2 MCM3 CLK2 SEC61A2 PRPF39 PRKAA2 CALML6 TLL1 FAM156A TSPAN4 AFG2B TUBGCP4 TRAF5 URAHP FCSK ANAPC5
